Pathway: cardiolipin biosynthesis II
Species: Mus musculus
Database: MouseCyc, ConsensusPathDB

Genes (1):
- Pgs1 (phosphatidylglycerophosphate synthase 1)
